INTERLEUKIN-11
Homo sapiens, Harmonizome dataset DGIdb Drug Targets 2026

Link: https://dgidb.org/results?searchType=drug&searchTerms=INTERLEUKIN-11
Set type: drug
Association: protein-drug associations by data aggregation and curation
Measurement: association by data aggregation

Genes (10):
IL11RA, MYOD1, MPO, NOS2, GFAP, BIRC5, SRC, CSF2, PIK3CG, PIK3CA
